# abnormal placement of pupils

Organism: Mus musculus
Source: Mouse Genome Informatics, Mammalian Phenotype annotations of single-gene genotypes

abnormal location of the pupil so that it is not in the center of the iris

Genes whose perturbation gives this phenotype (15):
- Adamtsl4 (ADAMTS-like 4): Adamtsl4<em1(IMPC)J>/Adamtsl4<em1(IMPC)J>
- Ppp2r5c (protein phosphatase 2, regulatory subunit B', gamma): Ppp2r5c<em1(IMPC)Mbp>/Ppp2r5c<em1(IMPC)Mbp>
- Pitx2 (paired-like homeodomain transcription factor 2): Pitx2<tm1Sac>/Pitx2<+> PMID:10498698; Pitx2<tm1Jfm>/Pitx2<tm1Jfm> PMID:10499585; Pitx2<tm2Sac>/Pitx2<+> PMID:10498698
- Cyb561 (cytochrome b-561): Cyb561<tm1a(EUCOMM)Wtsi>/Cyb561<tm1a(EUCOMM)Wtsi>
- Snip1 (Smad nuclear interacting protein 1): Snip1<tm1a(EUCOMM)Wtsi>/Snip1<+>
- Foxc1 (forkhead box C1): Foxc1<tm1Blh>/Foxc1<+> PMID:10767326
- Iac (iris anomaly with cataract): Iac/Iac<+> PMID:3209064
- Slx4 (SLX4 structure-specific endonuclease subunit): Slx4<tm1a(EUCOMM)Wtsi>/Slx4<tm1a(EUCOMM)Wtsi>
- Bmp4 (bone morphogenetic protein 4): Bmp4<tm1Blh>/Bmp4<+> PMID:11722794
- Plekha5 (pleckstrin homology domain containing A5): Plekha5<em1(IMPC)Tcp>/Plekha5<em1(IMPC)Tcp>
- Col18a1 (collagen, type XVIII, alpha 1): Col18a1<tm1.1(KOMP)Vlcg>/Col18a1<tm1.1(KOMP)Vlcg>
- Ptpn18 (protein tyrosine phosphatase, non-receptor type 18): Ptpn18<em1(IMPC)J>/Ptpn18<+>
- Jag1 (jagged 1): Jag1<tm1Grid>/Jag1<+> PMID:10196361
- Sema3e (sema domain, immunoglobulin domain (Ig), short basic domain, secreted, (semaphorin) 3E): Sema3e<em1(IMPC)H>/Sema3e<em1(IMPC)H>
- Fgf7 (fibroblast growth factor 7): Fgf7<tm1e.1(EUCOMM)Hmgu>/Fgf7<tm1e.1(EUCOMM)Hmgu>

Identifier: MP:0006241
Synonyms: corectopia; ectopic pupil
Parent terms: is a abnormal pupil morphology
